Organism: Candida albicans SC5314
Source: Gene Ontology annotations
Aspect: molecular function
Evidence codes: IBA biological aspect of ancestor; IEA electronic annotation; IGI genetic interaction; IMP mutant phenotype; ISS sequence or structural similarity

Genes annotated directly (2):
- HMT1: enables, IGI with SGD:S000000238 PMID:17483287; IBA
- RMT2: enables, IMP PMID:17483287; IEA; ISS PMID:17483287

Further genes annotated to more specific terms (3):
CAALFM_C109570WA CAALFM_C203130WA CAALFM_CR07200WA

GO term: protein-arginine N-methyltransferase activity
Catalysis of the reaction: S-adenosyl-L-methionine + (protein)-arginine = S-adenosyl-L-homocysteine + (protein)-N-methyl-arginine.
Identifier: GO:0016274
Synonyms: PRMT activity
Parent terms: is a protein methyltransferase activity; is a arginine N-methyltransferase activity
Child terms with annotated genes: protein arginine N5-methyltransferase activity (1); protein-arginine omega-N monomethyltransferase activity (2); protein-arginine omega-N asymmetric methyltransferase activity (1); protein-arginine omega-N symmetric methyltransferase activity (2)
